Organism: Mus musculus
Source: singleCellBase
Tissue: Neurohypophysis

Markers, PMID 31915267 (3):
- Clu (clusterin)
- Krt18 (keratin 18)
- Krt8 (keratin 8)

Markers, PMID 31915267 (3):
Krt8 Krt18 Clu

Cell type: Epithelial cells, Neurohypophysis
Papers: Single-Cell Molecular and Cellular Architecture of the Mouse Neurohypophysis
